microRNA set: Thrombocytopenic purpurea autoimmune
Species: Homo sapiens
Database: miEAA, MNDR precursor

microRNAs (15):
hsa-mir-141, hsa-mir-142, hsa-mir-17, hsa-mir-196a-1, hsa-mir-206, hsa-mir-214, hsa-mir-24-1, hsa-mir-296, hsa-mir-298, hsa-mir-299, hsa-mir-342, hsa-mir-379, hsa-mir-383, hsa-mir-409, hsa-mir-513a-1
